Organism: Homo sapiens
Source: Gene Ontology annotations
Aspect: biological process
Evidence codes: IBA biological aspect of ancestor; IDA direct assay; IEA electronic annotation; IMP mutant phenotype; ISS sequence or structural similarity

Genes annotated directly (6):
- ANXA2 (annexin A2): involved in, IDA PMID:2138016; IEA
- C2CD5 (C2 calcium dependent domain containing 5): involved in, IMP PMID:21907143; IBA; IEA
- SYT3 (synaptotagmin 3): involved in, IBA
- DOC2B (double C2 domain beta): involved in, ISS
- ANXA1 (annexin A1): involved in, IDA PMID:2138016; IEA
- SYT9 (synaptotagmin 9): involved in, IBA

Genes annotated directly: involved in, IEA (4):
ABCA3, ANXA2P2, STXBP1, SYT1

Further genes annotated to more specific terms (13):
DOC2A, RPH3A, RPH3AL, SNCA, SYT11, SYT13, SYT2, SYT4, SYT5, SYT7, SYT8, ZNRF1, ZNRF2

GO term: positive regulation of vesicle fusion
Any process that activates or increases the frequency, rate or extent of vesicle fusion.
Identifier: GO:0031340
Synonyms: up regulation of vesicle fusion; up-regulation of vesicle fusion; upregulation of vesicle fusion
Parent terms: is a positive regulation of organelle organization; is a regulation of vesicle fusion; is a positive regulation of transport
Regulates: positively regulates vesicle fusion
Child terms with annotated genes: positive regulation of synaptic vesicle fusion to presynaptic active zone membrane (14); positive regulation of SNARE complex assembly (1); positive regulation of autophagosome-lysosome fusion (2)
